Organism: Homo sapiens
Source: Harmonizome dataset GO Biological Process Annotations 2023
Set type: biological process
Association: gene-biological process associations from curated gene annotations
Measurement: association by literature curation

Genes (26):
- AIF1 (allograft inflammatory factor 1)
- NBL1 (NBL1, DAN family BMP antagonist)
- MOSPD2 (motile sperm domain containing 2)
- CCR2 (C-C motif chemokine receptor 2)
- CCR1 (C-C motif chemokine receptor 1)
- S100A7 (S100 calcium binding protein A7)
- LYN (LYN proto-oncogene, Src family tyrosine kinase)
- SERPINE1 (serpin family E member 1)
- HMGB1 (high mobility group box 1)
- CXCL17 (C-X-C motif chemokine ligand 17)
- PLA2G7 (phospholipase A2 group VII)
- CCL1 (C-C motif chemokine ligand 1)
- SLIT2 (slit guidance ligand 2)
- CCN3 (cellular communication network factor 3)
- DUSP1 (dual specificity phosphatase 1)
- SLAMF8 (SLAM family member 8)
- GREM1 (gremlin 1, DAN family BMP antagonist)
- ANO6 (anoctamin 6)
- FPR2 (formyl peptide receptor 2)
- DEFB124 (defensin beta 124)
- CREB3 (cAMP responsive element binding protein 3)
- CXCL12 (C-X-C motif chemokine ligand 12)
- CCL5 (C-C motif chemokine ligand 5)
- S100A14 (S100 calcium binding protein A14)
- CXCL10 (C-X-C motif chemokine ligand 10)
- LGMN (legumain)

Gene list: regulation of monocyte chemotaxis
Any process that modulates the frequency, rate, or extent of monocyte chemotaxis. (Gene Ontology, GO_0090025)
Link: http://amigo.geneontology.org/amigo/term/GO_0090025
